# respiratory growth: decreased rate (sodium acetate)

Organism: Saccharomyces cerevisiae S288C
Source: Saccharomyces Genome Database phenotype annotations

Genes whose perturbation gives this phenotype (1):
- FLX1 (flavin adenine dinucleotide transporter FLX1): null, classical genetics, nonfermentable carbon source PMID:29902190

Parent terms: is a respiratory growth: decreased rate
